Gene list: PROPACHLOR
Species: Homo sapiens
Database: Harmonizome dataset DGIdb Drug Targets 2026
Description: An anilide that consists of 2-chloroacetanilide bearing an N-isopropyl substituent. (Chemical Entities of Biological Interest Ontology, CHEBI_19503)
Link: https://dgidb.org/results?searchType=drug&searchTerms=PROPACHLOR
Set type: drug
Association: protein-drug associations by data aggregation and curation
Measurement: association by data aggregation

Genes (7):
- PPARD (peroxisome proliferator activated receptor delta)
- ESR1 (estrogen receptor 1)
- ALDH1A1 (aldehyde dehydrogenase 1 family member A1)
- IDH1 (isocitrate dehydrogenase (NADP(+)) 1)
- TP53 (tumor protein p53)
- NFE2L2 (NFE2 like bZIP transcription factor 2)
- AR (androgen receptor)
